# DARUNAVIR

Organism: Homo sapiens
Source: Probes & Drugs

Targets (8):
- ABCB1 (ATP binding cassette subfamily B member 1): cellular pActivity 4.64
- KCNH2 (potassium voltage-gated channel subfamily H member 2): cellular pActivity 4.1
- SCN5A (sodium voltage-gated channel alpha subunit 5): biochemical pActivity 4.2; cellular pActivity 4.2
- ERVW-4 (endogenous retrovirus group W member 4): inhibitor; biochemical pActivity 9.25; drug target
- KCND3 (potassium voltage-gated channel subfamily D member 3): cellular pActivity 4.0
- KCNQ1 (potassium voltage-gated channel subfamily Q member 1): cellular pActivity 4.3
- GAG-POL: biochemical pActivity 9.8
- KCNE1 (potassium voltage-gated channel subfamily E regulatory subunit 1): cellular pActivity 4.3
